Organism: Danio rerio
Source: FishEnrichr library GO Cellular Component 2018
Set type: genes annotated to a Gene Ontology cellular component

Genes (53):
mrpl1 mrpl10 mrpl17 nhp2 rpl10 rpl10a rpl11 rpl12 rpl13 rpl13a rpl14 rpl15 rpl17 rpl18 rpl18a rpl19 rpl21 rpl22 rpl22l1 rpl23 rpl23a rpl24 rpl26 rpl27 rpl28
rpl29 rpl3 rpl30 rpl31 rpl32 rpl35 rpl35a rpl36 rpl36a rpl38 rpl39 rpl4 rpl5a rpl5b rpl6 rpl7 rpl7a rpl7l1 rpl8 rpl9 rplp0 rplp1 rsl1d1 rsl24d1 snu13a
snu13b surf6 znf622

Gene list: large ribosomal subunit (GO:0015934)
